microRNA set: PFN4
Species: Homo sapiens
Database: miEAA, miRTarBase mature

microRNAs (7):
hsa-miR-183-3p, hsa-miR-4280, hsa-miR-4302, hsa-miR-4452, hsa-miR-4635, hsa-miR-4697-3p, hsa-miR-6733-3p
